Puumala virus strain berkel: curated Gene Ontology annotations
Source: UniProt-GOA
Evidence codes: ISS sequence or structural similarity

host cell Golgi membrane (cellular component, GO:0044178)
- GP (Envelope glycoprotein): located in, ISS

host cell endoplasmic reticulum membrane (cellular component, GO:0044167)
- GP: located in, ISS

host cell surface (cellular component, GO:0044228)
- GP: located in, ISS

virion membrane (cellular component, GO:0055036)
- GP: located in, ISS
